Organism: Homo sapiens
Source: KEA3, PhosphoNetworks.rawKSI library
Content: substrates found on protein microarrays (PhosphoNetworks)

Substrates (35):
- ASAP3 (ArfGAP with SH3 domain, ankyrin repeat and PH domain 3)
- AURKC (aurora kinase C)
- BFAR (bifunctional apoptosis regulator)
- CAMKK1 (calcium/calmodulin dependent protein kinase kinase 1)
- CHEK2 (checkpoint kinase 2)
- CSNK1G2 (casein kinase 1 gamma 2)
- CSRP3 (cysteine and glycine rich protein 3)
- DNAJB2 (DnaJ heat shock protein family (Hsp40) member B2)
- ETS2 (ETS proto-oncogene 2, transcription factor)
- EZH1 (enhancer of zeste 1 polycomb repressive complex 2 subunit)
- FAM110D (family with sequence similarity 110 member D)
- GRHL1 (grainyhead like transcription factor 1)
- HLCS (holocarboxylase synthetase)
- L3MBTL3 (L3MBTL histone methyl-lysine binding protein 3)
- MDFI (MyoD family inhibitor)
- MIS18BP1 (MIS18 binding protein 1)
- MTA1 (metastasis associated 1)
- MYRF (myelin regulatory factor)
- NCBP2 (nuclear cap binding protein subunit 2)
- NEUROD1 (neuronal differentiation 1)
- NFATC4 (nuclear factor of activated T cells 4)
- NUP107 (nucleoporin 107)
- NUP133 (nucleoporin 133)
- OTUD7B (OTU deubiquitinase 7B)
- PBX2 (PBX homeobox 2)
- PDS5A (PDS5 cohesin associated factor A)
- RIPK3 (receptor interacting serine/threonine kinase 3)
- RSBN1 (round spermatid basic protein 1)
- SFMBT1 (Scm like with four mbt domains 1)
- SOX10 (SRY-box transcription factor 10)
- UBA2 (ubiquitin like modifier activating enzyme 2)
- VHL (von Hippel-Lindau tumor suppressor)
- WDR45B (WD repeat domain 45B)
- ZAP70 (zeta chain of T cell receptor associated protein kinase 70)
- ZNF221 (zinc finger protein 221)

Kinase: CDK13 (cyclin dependent kinase 13)
